Organism: Homo sapiens
Source: Harmonizome dataset GeneRIF Biological Term Annotations
Set type: biological term
Association: gene-biological term associations from literature-supported statements describing functions of genes
Measurement: association by literature curation

Genes (23):
C1S, CA9, CBX4, CD81, DVL2, EGFR, EPOR, ERBB2, ERBB3, GHR, HNRNPH3, IFNAR1, ITGAL, KDM5B, MAP1B, MMP1, MST1, PAPPA, SMARCA4, SPN, STK4, SULF1, TIMP2

Gene set: phage
